Set: Podocyte
Species: Homo sapiens
Database: Enrichr library Jensen TISSUES
Set type: genes or proteins expressed in a tissue or cell type
Resource: http://tissues.jensenlab.org/

Genes (17):
ANGPTL4 CLEC1B CLIC5 CMIP DDN GLCCI1 INF2 KIRREL1 KIRREL2 KIRREL3 LAMB2 MYO1E PLCE1 PLEKHH2 PTPRO SMPDL3B TNS2
